GO term: Cul8-RING ubiquitin ligase complex
Species: Saccharomyces cerevisiae S288C
Database: Gene Ontology annotations
Description: A ubiquitin ligase complex in which a cullin from the Cul8 subfamily and a RING domain protein form the catalytic core. In S. cerevisiae, Mms1p acts as the adaptor protein and substrate specificity is conferred by any of a number of different proteins.
Identifier: GO:0035361
Parent terms: is a cullin-RING ubiquitin ligase complex
Aspect: cellular component
Evidence codes: IBA biological aspect of ancestor; IDA direct assay; IEA electronic annotation; NAS non-traceable author statement

Genes annotated directly (8):
- CTF4 (chromatin-binding protein CTF4): part of, NAS PMID:20139071
- RTT101 (cullin RTT101): part of, IDA PMID:20139071; NAS PMID:20139071
- RTT107 (Rtt107p): part of, IDA PMID:20139071; NAS PMID:20139071; IBA
- ORC5 (origin recognition complex subunit 5): part of, NAS PMID:20139071
- HRT1 (SCF ubiquitin ligase complex subunit HRT1): part of, IDA PMID:12676951; NAS PMID:20139071
- MMS22 (Mms22p): part of, IDA PMID:20139071; NAS PMID:20139071; IEA; IBA
- MMS1 (Mms1p): part of, IDA PMID:20139071; NAS PMID:20139071
- ESC2 (Esc2p): part of, NAS PMID:20139071
